Organism: Homo sapiens
Source: ChEA3 tissue library, innate immunity
Content: genes co-expressed with the factor in samples of this tissue

Co-expressed genes (299):
SETD1A, ATXN2L, BRD4, CNOT3, RP11-274B21.2, KMT2D, FBRSL1, SETD1B, MBD6, FBRS, ERF, CIC, MAP2K7, CHERP, RP11-384K6.6, FAM193A, BICRA, REXO1, ZBTB7A, LENG8, NPIPB5, POM121, AC009065.1, SRCAP, SAMD4B,
GSK3A, RP11-206L10.2, CICP16, U2AF2, AL589743.1, RNF44, WIZ, RP11-291L22.9, POM121C, NBEAL1, MTATP6P1, SF3B4, CRTC2, AGAP6, SF3A2, USP36, ISL2, SNAPC4, SUPT6H, PRR14, PPAN-P2RY11, UBALD1, MGRN1, MPZ, PVRIG2P,
TRIB1, RP11-259G18.2, DOT1L, OLIG2, MEF2D, MBD1, GIGYF1, DDX39B, CCNK, CREBBP, CAPN15, PRR12, GTF2IP20, DAZAP1, AC141586.5, PHF12, RP11-274B21.4, SF1, SPDYE5, ZMIZ2, FAM157A, FAM193B, GTF2IP12, SRRM2, RP11-96J15.1,
HCFC1, HNRNPA1P68, PPRC1, KCTD13, MED12, FBXO46, FOXP4, CPSF7, ADGB, PRRC2A, GATAD2A, GP6, AL365181.1, CTD-2369P2.12, EP400, ABC13-47488600E17.1, KLF3P1, RAD23A, RPL28, MLLT6, OR7E94P, AC021876.4, SAMD10, NTNG2, NPIPB11,
HIVEP3, MT-ND1, SPEN, RFX1, FIZ1, RAVER1, SFSWAP, FBXL19, NPIPB3, FGFRL1, CRAMP1, PMS2P3, TJAP1, RP11-802O23.4, GTF2IP13, SCAF4, RP11-1007J8.1, ZNF384, SRRT, SYVN1, KDM6B, PTPN23, WASH7P, RTN4RL2, CBARP,
SEMA3F, TAF1C, KDM5C, LY6G5B, PBX2, DUXAP9, DBF4B, FAM229A, MT-ND2, SUMO2P17, ZNF865, EP300, SMIM43, POLR2J3, CDK11A, SYF2P2, ADGRB1, RP11-1259L22.2, FBXL13, SUMO2P14, BRD2, CACTIN, CICP14, NFIC, TBC1D10B,
MED15, SPDYE6, JARID2, RP11-792A8.1, NCOR2, LA16C-431H6.6, CLK2, RP11-299H22.3, ELANE, DTX2P1, MTND2P28, SEC16A, MT-CO2, ARID1A, TAF4, SRRM5, FOSL1P1, PROSER3, MLLT1, STRN4, CCDC163, CDH24, KCND1, KRTAP4-16, BRD1,
RP3-521E19.3, BRPF1, LLNLR-304A6.2, PDPK2P, SPDYE16, MCTP2, LOXHD1, SP2, FNBP4, WDR90, ATXN2, KHSRP, CLASRP, UNK, BAG6, GS1-184P14.2, PTX4, DDA1, AHDC1, UBAP2, ADGRG3, RP11-395L14.13, MIDN, DCAF8L2, ATXN7L2,
EP400P1, AC006116.20, BAHCC1, SERTAD4BP, TGFB1, LRCH4, RP11-259G18.3, TRIM56, SRRM1, CTB-75G16.1, ATP2A3, ADNP2, ZC3H4, RDH13, S1PR3, OTUD5, SIK3, PRTN3, MPO, DHX34, EWSR1, TTLL3, MAZ, KRI1, TAF10,
AGAP5, JSRP1, HNRNPA1P49, SNRNP70, EGR1, CSNK1D, TRERF1, RP11-231C14.4, MROH6, FRG2FP, PHF8, KNOP1P4, MT-ND4, RBM33, UBALD2, SNRPA, ZBTB12BP, MYC, PLEKHM1P1, PABPN1, ANO7, AC073135.3, CDKN2A, PI4KAP2, ADM2,
MTCO1P28, RP11-759F5.1, ATF4, CLDN15, TIMP1, QRICH1, AC004057.1, MZF1, NDOR1, SF3A1, CMTM1, PTP4A3, ATG2A, ADM5, BRPF3, RP1-85D24.3, PRRT4, TMC8, SH3BP2, INO80B, NELFA, ARAP3, IRF5P1, RP11-677N16.1, GATAD2B,
HNRNPA1P76, RNF24, PKD1P6, RP11-382A18.3, FOSL1, PLAGL2, MT-ATP6, RP11-486B10.4, RP11-59H1.1, CCDC88C, HNRNPUL1, ZNF213, MNT, SLC7A1, CEL, CRTC1, SMG1P7, RPS17, TMPRSS9, ARHGDIA, RTEL1-TNFRSF6B, NFAT5, RP11-354B3.1, NACC1

Transcription factor: KMT2B (lysine methyltransferase 2B)
